Phenotype: abnormal pulmonary vascular resistance
Species: Mus musculus
Database: Mouse Genome Informatics, Mammalian Phenotype annotations of single-gene genotypes
Description: deviation from the normal force opposing blood flow in the lung blood vessels
Identifier: MP:0003033
Parent terms: is a abnormal vascular resistance
Child terms with annotated genes: increased pulmonary vascular resistance (2); decreased pulmonary vascular resistance (1)

Genes whose perturbation gives this phenotype (2):
- Pla2g4a (phospholipase A2, group IVA (cytosolic, calcium-dependent)): Pla2g4a<tm1Jvb>/Pla2g4a<tm1Jvb> PMID:12045263
- Nos3 (nitric oxide synthase 3, endothelial cell): Nos3<tm1Plh>/Nos3<tm1Plh> PMID:9201025

Further genes annotated to more specific terms (3):
- S100a1 (S100 calcium binding protein A1)
- Ptger4 (prostaglandin E receptor 4 (subtype EP4))
- Bmpr2 (bone morphogenetic protein receptor type 2)
